Disease: congenital myasthenic syndrome 1A
Species: Xenopus laevis
Database: Alliance of Genome Resources disease annotations
Description: A congenital myasthenic syndrome characterized by predominantly autosomal dominant inheritance of defects in postsynaptic neuromuscular junctions and early-onset progressive muscle weakness that has material basis in mutation in the CHRNA1 gene on chromosome 2q.
Identifier: DOID:0110663
Synonyms: CMS1A; congenital myasthenic syndrome 1A, slow-channel; congenital myasthenic syndrome, postsynaptic slow-channel
Parent terms: is a autosomal dominant disease; is a congenital myasthenic syndrome
Evidence codes: IEA electronic annotation

Associated genes (4):
- cast.L (calpastatin L homeolog): implicated via orthology, IEA based on CAST (Hsa)
- cast.S (calpastatin S homeolog): implicated via orthology, IEA based on CAST (Hsa)
- chrna1.2.L (cholinergic receptor, nicotinic, alpha 1 (muscle), gene 2 L homeolog): implicated via orthology, IEA based on CHRNA1 (Hsa)
- chrna1.L (cholinergic receptor, nicotinic alpha 1 L homeolog): implicated via orthology, IEA based on CHRNA1 (Hsa)
